Gene set: Childhood-onset cerebral X-linked adrenoleukodystrophy
Species: Homo sapiens
Database: Enrichr library Rare Diseases AutoRIF ARCHS4 Predictions
Set type: genes associated with a disease
Resource: https://amp.pharm.mssm.edu/geneshot/

Genes (200):
HNRNPUL2, PRKCSH, CLUH, NCAPD3, TAF15, ALDOB, TRAF7, SELENOP, XPNPEP2, FBXL19, NUP210, MYO1A, NCAPD2, CAD, GNA11, RCC2, MOGS, NOP9, ATXN7L3, MTA1, HUWE1, DGAT1, SBF1, ANAPC2, INCENP,
KIAA2013, SRCAP, SMPD4, LARP1, CHMP4B, IPO7, GCN1, ATP1A1, SYMPK, ARHGEF16, NUP205, HNRNPA3, GTF3C1, RCC1, CCAR2, APH1A, ZNF768, SLC39A7, PRRC2A, SERBP1, BTNL3, P4HB, SND1, RAB35, KDM5C,
DPEP1, AGPAT3, SLC4A2, PHGR1, PRPF8, NUCB1, FUS, LONP1, MTOR, YBX1, TAOK2, PTPA, KIFC1, CARM1, POLE, UBR4, KHSRP, SMG5, HNRNPUL1, BLTP2, SENP3, U2AF2, SDF4, MFN2, SUPT6H,
UPF1, POM121, OGDH, AARS1, DUS1L, CREB3L3, OGFR, MOGAT2, CDHR2, PRAP1, SLC13A2, CHERP, KHK, HTT, DHX37, SCRIB, CNOT1, SRRM2, PRKDC, MEP1A, PTBP1, IRAK1, GLYR1, SRRT, GATAD2A,
LMNB1, PCNX3, MLEC, NCOR2, CHD4, DHRS11, CMTR1, MCM4, GAK, LRRC59, NEURL4, PARP1, HDGF, ACIN1, AKT1, PDXK, E2F1, ENTPD8, ENGASE, MGAT4B, VARS1, PBX2, KPNB1, HIRA, ZNF598,
GBA2, REXO1, INPPL1, ILF3, MCM3AP, TMEM259, AOC1, MISP, EIF3B, C1orf115, ACE, CIZ1, PLCB3, DNM2, SEPTIN9, ANPEP, PRPF19, PSMD3, SSRP1, ZDHHC5, RUSF1, NCAPG2, UBTF, TRIM28, INTS1,
GUCA2A, HNRNPL, SCAF1, WDR81, TPCN1, RAD23B, MDC1, EIF4G1, LMNB2, PCK2, DAZAP1, NHERF4, BAG6, NACC1, PLEKHM2, GANAB, DOT1L, SREBF2, MICALL2, SLC6A19, CES2, SNRNP200, POLD1, ARHGEF11, RNF40,
PHRF1, CAPN15, GPT, DCAF15, EEF2, ZC3H7B, AP3D1, SLC7A1, NELFB, ATXN2L, TRRAP, SLC6A8, MINK1, ARFGAP1, MYBBP1A, PPP6R1, MAZ, REPIN1, CPSF7, PIEZO1, CDHR5, CLCN7, HCFC1, GSR, ESRRA
